# mitochondrial myopathy

Organism: Xenopus laevis
Source: Alliance of Genome Resources disease annotations
Evidence codes: IEA electronic annotation

A myopathy that is characterized by mitochondrial dysfunction.

Associated genes (6):
- dna2.S (DNA replication helicase/nuclease 2 S homeolog): implicated via orthology, IEA based on DNA2 (Hsa)
- eya1.L (EYA transcriptional coactivator and phosphatase 1 L homeolog): marker via orthology, IEA based on EYA1 (Hsa)
- eya1.S (EYA transcriptional coactivator and phosphatase 1 S homeolog): marker via orthology, IEA based on EYA1 (Hsa)
- slc25a4.L (solute carrier family 25 member 4 L homeolog): implicated via orthology, IEA based on SLC25A4 (Hsa)
- slc25a4.S (solute carrier family 25 member 4 S homeolog): implicated via orthology, IEA based on SLC25A4 (Hsa)
- trmu.L (tRNA mitochondrial 2-thiouridylase L homeolog): implicated via orthology, IEA based on TRMU (Hsa)

Further genes annotated to more specific terms (44):
aifm1.L aqp4.L aqp4.S chchd10.L coa5.L coa5.S coa6.L cox15.L cox15.S dguok.L dguok.S fbxl4.L fbxl4.S fdx2.L fdx2.S mgme1.L mgme1.S msto1.L opa1.L opa1.S polg.L polg2.L polg2.S pus1.L pus1.S
rnaseh1.L rnaseh1.S rrm1.L rrm1.S rrm2b.S sco2.S sucla2.L sucla2.S tfam.L tfam.S tk2.L tk2.S tmem70.S top3a.L tsfm.L tsfm.S twnk.L tymp.L yars2.L

Identifier: DOID:699
Synonyms: Luft's disease; Luft disease; megaconial myopathies; Megaconial Myopathy; Mitochondrial Myopathies; Pleoconial Myopathies
Parent terms: is a myopathy; is a Mitochondrial Cytopathy
Child terms with annotated genes: episodic mitochondrial myopathy with optic atrophy and reversible leukoencephalopathy (2); mitochondrial myopathy and ataxia (1); myopathy, lactic acidosis, and sideroblastic anemia (3); mitochondrial DNA depletion syndrome 11 (2); mitochondrial DNA depletion syndrome 12a (2); mitochondrial DNA depletion syndrome 12b (2); mitochondrial DNA depletion syndrome 14 (2); mitochondrial DNA depletion syndrome 15 (2); isolated mitochondrial myopathy (1); combined oxidative phosphorylation deficiency 3 (2); chronic progressive external ophthalmoplegia (17); mitochondrial encephalomyopathy (19); Mitochondrial DNA Depletion Syndrome, Hepatocerebral Form, Autosomal Recessive (1)
